Relations of Homo sapiens SLC35F2 in MSigDB transcription factor motif sets, through Pathway Commons

SLC35F2 has its expression controlled by MYOG; TCF3.